# ATP-dependent protein binding

Organism: Gallus gallus
Source: Gene Ontology annotations
Aspect: molecular function
Evidence codes: IEA electronic annotation

Binding to a protein or protein complex using energy from ATP hydrolysis.

Genes annotated directly (2):
- HSP90AB1 (heat shock protein 90 alpha family class B member 1): enables, IEA
- PLK2 (polo like kinase 2): enables, IEA

Identifier: GO:0043008
Parent terms: is a protein binding
